PMC4488231-pone.0131141.s003.pdf-0-JUN JUN
Homo sapiens, Enrichr library Rummagene transcription factors

Study: PMC4488231
Set type: gene sets mined from supplementary tables of open-access papers
Resource: https://rummagene.com/

Genes (21):
AKT3 EGFR TGFBR2 PPARG PHLDA2 ITGA2 FGFR2 JUNB FOS CREBBP LYN TFPI2 ABL1 MET PIK3R1 PLD1 BCL6 FOSB RAF1 CBL JUN
